Gene list: regulation of DNA biosynthetic process
Species: Homo sapiens
Database: Harmonizome dataset GO Biological Process Annotations 2025
Description: Any process that modulates the frequency, rate or extent of DNA biosynthetic process. (Gene Ontology, GO_2000278)
Link: http://amigo.geneontology.org/amigo/term/GO:2000278
Set type: biological process
Association: gene-biological process associations from curated gene annotations
Measurement: association by literature curation

Genes (29):
DACH1, SMOC2, VEGFA, TERF2, PDGFA, CDPF1, NIBAN2, ANKRD1, MEAF6, PDGFRB, PRKD2, SMG6, SMG5, SOS1, RGCC, ING5, POT1, ADIPOQ, ATM, JADE1, PDGFB, KAT7, FGFR4, TNKS, ING4,
FGF13, JADE2, JADE3, TOM1L1
